# ESR2 (estrogen receptor 2)

Organism: Homo sapiens
Source: ChEA3 tissue library, liver
Content: genes co-expressed with the factor in samples of this tissue

Co-expressed genes (299):
RSKR ANKRD30B FBXL20 CDK12 ALDH3B2 SSH2 ANKRD30A RP11-483E23.2 RP11-578F21.4 PHF12 NXPH1 GRIK1 FGF7P1 GOLGA8F PDZD2 RP11-2G17.1 RP11-560O20.1 MLLT6 ZMAT4 RP11-184J23.2 NLK TPO ERBB2 SYNE2 TMEM63C
PROCA1 IKBKB CPLANE1 MUC6 NUP155 GPR179 VN1R53P BLTP2 MED1 MTCYBP28 NUFIP2 ZNF209P KAT6A CFAP53P1 SUSD2 ZNF774 AC007040.11 RP11-82O19.2 TFAP2A PIP4K2B RPS20P22 TRAF4 CYP4Z2P IRGM GIT1
GOSR1 SEPHS1P1 OR52X1P TAOK1 AC006449.1 AC006449.2 ZBTB25 OR2W6P TULP4 PKNOX2 N4BP3 SPDYE16 LA16C-431H6.6 HLA-V POTEI ATAD5 KRT18P47 HNRNPA1P14 SUPT6H MYO18A SLC25A39P1 PCGF2 RP11-97N10.1 HELB AC012513.4
CAP2P1 ZC3H14 SPATA31G1 RASEF FAM222B OR4K12P MAK ZNF519 WDR70 H2AZP4 RP11-64C12.7 RP11-1023L17.1 GLRA3 PROB1 BTG3P1 PRDM2 ANKRD18A SPDYE2 LINC02898 RP11-823P9.3 AL023806.1 NSD3 LDHAL6CP RAD9A RP11-153M7.3
RP5-1063M23.3 RP11-10O17.1 GREB1 PGAP3 KMT2D ZNF785 C1QBPP2 RP11-114M1.3 LMX1B DPRXP4 RP11-346M5.1 NUTM2B MCF2L2 CYB5R5 RPS6KA5 TMEM182 HNRNPA1P49 TTC34 RP11-307A17.2 TMEM161BP1 YLPM1 RP11-747H7.1 GRIK3 GUSBP1 SHC4
ASTN2 ORC4 OLA1P3 TNFAIP1 FOXN3 TMEM236 RP11-308D16.2 ST8SIA5 ZNF562 RP11-274B21.2 CTD-2046J7.1 PCDHGA5 RP11-392A14.9 ZNF793 POM121L6P RP11-9J18.1 RPL9P30 SLC9A4 TBC1D8B DROSHA WTIP RP11-436M15.1 AP4S1 GRAMD4P8 ZNF98
ZNF91 CRLF3 OFD1P17 LRRC74B GADL1 FGFR1 RP11-680E19.1 NPAP1 LRRTM4 ADAP2 NOS1 MGAT4C PACRGL PHKBP1 ZNF670-ZNF695 ZC3H11D CSPG4P12 RAB6C LLNLR-304A6.2 RP11-124L9.1 RP11-169L17.3 ITIH6 LASP1 ESRRB RP11-402K9.1
AGO3 ATXN3 STARD3 KRTAP12-4 PCDHA4 MLANA RGMA IZUMO2 FAM221A UNC80 PPP2R5E ADAMTSL3 MCF2L RBM28 GRPR LRCH3 AC073065.3 ELAPOR1 AC008072.1 PCDHGB8P PDZD9 SLC35D4 USP8 PEAK1 ABCC12
NPFFR1 C3orf62 KB-1562D12.2 LASP1NB TRMT10B PCDHB9 RP11-124L9.2 POLR2J3 RP5-1000K24.2 AC004813.1 FAM227A AKAP5 SLC35E3 RP5-1021I20.4 GLB1L3 C2orf81 RNF152P1 KIAA0586 CROCCP3 DLEU1 TEFM ZNF490 HNRNPA1P68 STK33 RP11-33O4.2
SRCIN1 CFAP92 SCAI SMAD2 ZBTB8B CATSPERB SMG1P5 RP11-551L14.4 CHST6 KPNA5 XKR9 ZNF675 ATP8A2P1 EFCAB5 KIAA1328 LINC03042 BRWD1 TMEM212 GK5 KIR3DX1 SLC14A2 ADGRD2 WSB1 FAM228B KLF8
SPDYE3 RP11-617J18.1 GYG2P1 ZNF829 ZBTB8A MIPOL1 NOL9 MTCL2 EML5 ZNF101 SRCAP NEDD4 SUZ12P1 IRX5 CCDC30 CICP27 SPDYE15 TBC1D32 CTD-2554C21.2 FSIP2 RP1-261D10.1 CASP14 CATSPER2 SLC60A2 GNRHR2
PPFIA1 TPTEP1 RP11-63A23.2 ZNF555 RPL31P58 AC156455.2 FGF13 ZNF891 PPP5D1P BMS1P1 TSPAN10 CD300LD OR7D2 INTU CCDC122 FRK RP11-1023L17.2 APOL4 RP11-484L7.2 C4orf36 HTN1 RP11-684B2.5 CTD-2206N4.4 ZNF107
